Organism: Sus scrofa
Source: TISSUES (Jensen lab), experiments channel; confidence from 1 to 5 (part 2 of 3)
Aspect: BrendaTissueOBO

Genes annotated directly: confidence 1, Array, continued:
NOLC1, ALG2, SRRD, NXT2, GPR137B, CACNA1E, BPIFB2, FAM131C, MBTD1, PLK2, WDR12, ABHD4, PXDC1, SGSM2, KIF7, DDX28, REPIN1, TMEM184C, IKBKB, ZNF281, RYR2, FEN1, TMEM109, SLC35F1, BATF2,
FBXO9, C3orf18, SLC26A6, HOXB4, CELA2, UTS2, NGLY1, SASH3, ANKRD28, GPC4, WDR45, ANKRD16, GOLGA2, MTERF3, APOO, TST, TNFRSF17, RPAP1, PYROXD2, NEXN, FAM170B, LOC110255217, TTLL10, PUS10, LOXL4,
MRE11, USP28, MTMR14, PACSIN1, SYTL1, USP6NL, MCCD1, PLD4, TNRC18, PDE1B, MIR149, ITGB6, PKLR, LZTR1, FUT1, RANBP6, INA, NRAP, ACOX3, CDADC1, TFPI2, CCSAP, ENAH, ACSF2, TEX2,
POLR2H, DGKD, RNF125, PPP1R12C, NTPCR, ASH2L, TBC1D13, ARAP2, TRIO, KMT2B, UTP11, ARHGAP11A, ZNF629, SFXN2, POLD3, PELO, TLK2, TMEM68, FUBP3, BCL2L1, LTBP2, LRRC27, STXBP1, SPNS1, CRYGN,
TGFBR1, FLOT2, ZDHHC7, CHCHD10, STX12, PARK7, SELENOO, CSRP2, ALMS1, ANGEL1, MIR652, CELF1, MYLK, ARID5B, OGN, SUSD3, ASPM, LIMCH1, NOC4L, USP38, MIR218-1, SLC5A1, TCTN1, TRPS1, C8orf37,
DUSP4, LAMTOR1, COG4, PRDM6, CAMK2N1, COLGALT2, XRCC1, CSDC2, ME1, SCN8A, ABITRAM, PRMT2, PBK, LOC100155759, C1QTNF1, LOC100513800, NECAP2, COL21A1, TIA1, BICD2, SLC2A6, MMS22L, PLD2, YKT6, RBMS1,
MGAT5, LOC100521877, ASAH2, ZNF276, APOOL, CASD1, COL4A4, TP53BP2, LRRN2, UPRT, POLR3A, SLC25A12, RBM24, RPP38, RAD51AP1, ERCC8, TMEM231, SLC68A1, TEAD4, THBS2, ALDH16A1, ABHD6, LOC100522130, SH2D3C, TRIAP1,
CUX2, TRPV5, LOC110258217, DBNDD1, LOC102162486, ZNF18, PML, LCN6, PSMB7, XPR1, S100A2, PTRH1, PIP4K2C, CEP43, FAM221B, SPTLC3, CCL8, PLOD3, BACC1, SAE1, TMEM181, CPEB3, CTNS, LMTK2, EGFL7,
ZNF143, COL8A2, SMAD6, PDP2, NAA35, KCNQ4, VANGL2, PI15, SPOCK2, FOXA3, ARPIN, ARL6, LOC100522401, TTYH3, SDF2L1, KY, SLC35G1, SACM1L, MINDY4, A0A5G2QGQ9_PIG, TLE3, LHX6, FAAH, LZTS1, CDK5RAP2,
CENPK, VWA5B2, ZDHHC14, BLOC1S2, ARHGEF3, TMEM158, LDB3, FZD7, MRS2, LOC100152940, SMIM19, TTYH2, SUPT3H, CATSPER2, POLR1H, EBAG9, RNF5, WFDC1, ATG9B, TIPIN, PCSK4, COL4A2, RPF2, ACKR1, IGFALS,
ATP6V1D, CLU, FAM3D, HSDL2, HAX1, MARCHF5, PEF1, PEAR1, RAP1GDS1, MTHFD2L, C6H19orf33, TRPM6, TRMT1L, STXBP5, TAFA3, QSOX1, SPO11, USP1, GON4L, SNRNP40, BTC, DDRGK1, ENO4, GMPR2, ADNP2,
TFPT, PRPSAP1, PFDN6, ATP6V1H, CLDN14, IAH1, LOC100153366, SPAG5, BCL2L14, PDZRN3, GIGYF1, VMA22, OGFRL1, ALG13, DYNLT3, PTPRG, RBPMS2, HS6ST3, PAPOLG, PIGO, VRK3, GALNT11, RAF1, ATOSA, NDUFB11,
MEOX1, RSF1, KIF14, RFX5, OSGEP, EMC1, PALS1, AHRR, SORD, SLC25A47, MID1IP1, INPP5D, SLC46A3, CCDC59, FBXO4, GSPT2, ASB15, TAC4, NUP153, AHSG, HOXB3, ZFYVE27, PRPS1, RELL1, PPRC1,
CCNDBP1, VENTX, C1orf131, GASK1A, RIF1, RNASEH1, OSBPL7, KLHL2, MYNN, RBM27, POLR3B, ING1, LRR1, OSBPL10, ACYP1, PCSK1N, TDG, KRTCAP3, COL4A1, SNRNP48, SOHLH1, GRK7, IFRD2, SP110, DIS3L2,
TLN2, ALDH2, AMN, DOK7, GNL3, WDCP, TM2D2, EDC3, SYN2, HINT1, SLC30A4, TTC4, BCCIP, GNPDA2, STS-2, NCAPD2, ACVR2B, DIPK1A, TNNI1, HDAC10, STX4, DBT, FBH1, SNRNP35, PYROXD1,
TMEM51, TNFSF12, LOC100518330, MTARC1, RCHY1, RHOD, CAMK1, IQSEC3, COX10, RADIL, TBC1D8B, CGN, BTG3, ZC3H12C, AIFM3, LRRC8C, TSHZ1, CCDC137, SLA-DOA, ATP1B2, RICTOR, ND6, TMEM278, CMKLR1, TACSTD2,
NADSYN1, SEMA3G, KLHDC2, CDK1, HERC4, STEAP1, PLEKHH2, HSPA14, NIT2, SBF1, TCP11L2, RRP15, NTAQ1, TBCB, RPUSD3, ZNF467, PWP2, COL22A1, WT1, SP2, LEPROTL1, BEST1, MRPS17, ARHGEF16, IRF2BP1,
FLT3, ERCC6L2, PLK4, C1RL, NDUFB3, GPR39, CIAO1, KCNQ5, FRAS1, ASAP1, EXO5, TPMT, HSPBAP1, DNTTIP1, SEPTIN5, MYO19, PRR30, LOC110258620, PFKFB4, RCN2, BBC3, TTI2, PHB1, MIR342, PIAS3,
PPP1R9A, GTF3C6, DNAH12, ODAD4, ACER3, RBFOX2, LOC100513517, LOC100515551, TSPO, HS6ST2, POMT1, TIMM21, GOLGA3, DTL, AMIGO1, SLC61A1, SP4, C2orf76, CD3E, TOR1AIP2, SLC25A43, PHYKPL, NKX2-8, INS, MTUS1,
BOD1, TLE2, KMT2D, ANAPC10, FERMT1, DYRK3, UROS, TMEM183A, TSSK4, SDK1, KIFC1, MYC, COL15A1, GOLT1B, ROBO4, SGCG, TREX2, MYRIP, XRCC6, MRPL14, CENPV, MCHR1, GALT, DTX4, ARHGAP21,
KDM3A, PSIP1, TTC9, RAPGEF2, RBPMS, NFYB, GINM1, UNC13B, EXPH5, WDR59, LOC100154757, TRAF7, SMARCC2, HDGFL3, SCART1, SMARCAL1, LOC102164547, NEFL, TMEM117, RFLNA, WDR48, TMEM234, MYCN, ST6GALNAC2, WDR19,
MRPL20, ZFC3H1, FTSJ1, POLR2M, PLAC9, DYNC1LI1, HYPK, PRICKLE2, PLEKHG5, CST7, USP11, TADA2B, EDRF1, F1RN91_PIG, NDUFS1, POP4, HAT1, GNA14, PTH2, RNF40, GARS1, LSM2, PRKCQ, NEU1, ZNF831,
ACOT6, ITGA11, TMEM41B, SCAND1, TMEM26, CIITA, SHROOM2, INTS9, MIR105-2, ATF5, CDH13, CNOT4, CH25H, DNTTIP2, LOC100522551, RMDN3, TMEM127, KCTD2, TICAM1, AGL, SFRP2, TSR3, ZNF507, ADRA1A, FAM204A,
CDKL5, TRAIP, SLC51B, ZNF703, I3LAX9_PIG, RNF121, RAPGEF4, TMEM245, LOC100513259, DDX21, LOC100155138, ATL2, MALT1, I3L9Z6_PIG, MPDU1, LTV1, TEC, PUS3, RBM15B, ZFYVE1, MCAT, CCHCR1, TSKU, RPL35, ENOX2,
IGSF11, SLC2A11, UBXN7, RBM10, EPB41L3, LPIN1, KRT82, RETREG2, KLHL29, TDRD1, A0A287AZS3_PIG, AAMP, ST3GAL1, SPG21, NQO2, LIG3, MAGI1, CELSR1, RTN4IP1, ZBTB26, MYCL, RGS4, DGKE, UNC45B, CNST,
LOC110258855, ZAP70, ARID4A, PHLDA1, NUBP2, MOK, ANAPC15, RTTN, C12orf65, FAM114A2, OR51E2, TNS1, YLPM1, UXS1, CAMK1D, ST3GAL2, NEK8, STEAP3, TPRG1L, P2RY14, SIN3A, FOXJ1, RPL39, ILDR1, MEMO1,
CD99L2, HOXA13, TBC1D30, CALCR, A0A5G2RHI4_PIG, PPTC7, MIDEAS, IPO13, PHTF2, TXLNG, VWA2, RFC5, TBC1D8, HIPK4, ARHGAP15, PDCD7, UHMK1, MCRIP2, FOXP3, ZNF146, DESI1, NOXO1, SGMS2, DDX1, USP37,
TNPO1, RASSF6, LOC100738412, KIAA0513, MRPL45, NME2, MPZL2, MFAP3, OPHN1, SNW1, ESYT1, MTSS2, MARVELD2, WDFY4, STAMBPL1, RECK, PRKCG, DIPK2A, GALM, TMEM37, TMEM201, INO80E, LRRCC1, CFAP58, CHRDL2,
PLPP4, SNRPD3, POLR3K, SELP, SDHD, CD83, LMBR1, PSMD10, COL8A1, F2RL2, PYM1, F12, MLC1, GMPPA, DCAF8, SDCCAG8, BRAT1, ZBTB35, PTCD2, PI16, EIF4ENIF1, APEX2, AQP3, CD180, CWC22,
SLAMF6, RIDA, PPIP5K1, SNRPE, NEK4, ANLN, SFXN4, GPR108, DPEP1, JUNB, KIFC3, COL14A1, RWDD2A, MCTP2, HERC6, TTC14, APLP1, PDPR, ADAR, TBC1D10A, TMEM135, LOC100154182, VAT1L, OXSM, PECAM1,
CAVIN2, BACE1, F13A1, DNAJB9, ABCC9, GREB1L, PLAGL1, GALNT8, LY9, LRRC73, LOC100523310, ESPNL, SYNC, RBSN, PRMT7, RFFL, TMEM191C, PAG1, SP7, LAMTOR2, TEX10, LCORL, PAQR3, CD209, CNTN4,
WDR20, PHC3, RAB8B, HOXD8, E2F4, EHMT2, MAFK, VAMP4, AZIN2, HLCS, ZCCHC4, RBM23, SUGCT, TRIM66, GJB1, ASCC1, SPON1, CAPN9, PTCH1, POLD1, EIF2S1, ATAD2, TENT5B, PHYHIPL, MPLKIP,
CADM4, AMBP, SCML2, A0A287BRI2_PIG, RXRG, SUSD1, STAG1, MRPS11, UBE2B, APOA4, RABL6, MRPL3, LDB2, LIG4, ATXN7L2, GNB1L, GPS2, SH2D6, BAG2, TSPAN6, HECA, BMS1, WFDC3, FOXP2, A0A5G2QZE0_PIG,
PHETA2, MLLT3, RGS16, DPCD, FNDC4, TMEM230, SMN1, SLC9A9, MVK, SMAP1, RELT, ARL14, AKR7A2, ATP2B3, UPB1, TSPAN9, GRM7, SACK1D, SRCAP, CAMTA2, CAPN7, IL12A, PCMT1, TMC4, MAP4K1,
SLC9A6, SDF2, FBXO39, A0A5G2QED1_PIG, LOC106510284, CHCHD5, EDEM2, SENP2, FBXO6, ZNF512, EFS, RUFY4, CLEC16A, ANKMY2, EME1, CAPRIN2, ADAMTS13, HEBP1, FAT3, CCNB2, PIF1, HECTD4, POLR3E, GFRA1, HSPB9,
EBPL, IFIT1, CHN2, CYSLTR2, SRP68, SMARCE1, GUF1, ZBTB47, ESYT2, RASSF8, SLC8A2, GAB2, LGALS2, HSPA12A, FGD5, EZH1, A0A286ZHX0_PIG, PYGO1, TASOR2, LRATD1, TRIM47, RSRC2, LOC100514860, DHX8, GGA3,
MOSPD2, CXorf21, SUN1, SUOX, TRIM27, GLB1L, FHOD3, AP4E1, SCO2, CD248, HLTF, XRCC3, ATOH1, STXBP6, TRMT2B, S1PR3, FAM89A, CFP, UBL7, TBC1D23, C1H15orf61, PRPS2, CCL4, TCF15, KCTD10,
CHMP6, RASA3, RAB11FIP2, MIR181B-2, SLC52A3, NOL11, SIPA1L2, HOXC13, ILKAP, THEMIS2, CCL11, C5orf34, REL, FJX1, MED27, LOC100624086, CIDEC, IL1B2, C2CD5, DENR, CNNM3, FXYD7, ICMT, LOC100520991, ATP7A,
EIF5B, FAM3A, TAF13, HOXD4, CEP57, ZMYM4, ATP4B, CYBC1, ADAM12, PRELID2, SGF29, DENND6A, ATRNL1, CWC25, TTC33, OSCAR, PREX2, AFF2, OAF, NUCB1, SLC26A2, SCML4, FFAR4, NTMT1, ACTN2,
KIF3B, C3H2orf42, DACT1, TMEM128, UNC80, DCBLD1, DGKZ, LRIG1, PHETA1, MTF2, IL17F, TBC1D2, PEBP1, IRS1, ZNF76, CYB561D1, IFIT2, CEP76, ELMOD3, GPAT3, TRIM35, DPH1, GPR52, LOC100525350, SNTB2,
PWWP3B, CPE, TMEM168, ATL3, POLR3D, STEAP4, NIN, TTC39A, ZNF239, SYNJ2, ZNF142, MED9, IFT88, TM6SF1, MYT1L, CFAP97, LSM11, SF3B6, EIF2AK2, UBE3C, ANXA1, XPO4, COL11A2, RPL26L1, ATOH8,
PHKG2, DNM3, LOC110255374, L3MBTL2, ENTREP2, ENTREP1, MN1, ABTB1, HS2ST1, A0A287B5P1_PIG, TRAFD1, GHR, B4GALT3, RAB4B, MIR34A, SLC41A1, ASPDH, DST, SCN5A, EDN1, LOC100152710, CHRD, PDE10A, TTC27, PSMA2,
CD44, ERICH3, ACADL, TMED8, GRAMD2B, ATP6V1G2, CEP104, CLPTM1L, ANKS3, CRACD, TMEM42, BTBD8, GTPBP1, PLIN4, SCARA3, HMX2, SGTB, CCNE1, SRBD1, ISM2, ADGRB2, URB2, NAALADL2, AMMECR1, HEXIM2,
TRAPPC11, SEMA3F, CYB561, PDPN, MICALL1, PLCE1, STBD1, INTS4, DDX31, MAPKAPK5, CCL17, KATNB1, NHEJ1, GJD4, HMOX1, LFNG, PLLP, TRIP11, MS4A12, MPHOSPH9, SLC38A5, SEMA4F, SLC13A1, EXOG, SOCS7,
THNSL1, UPF3B, ABRAXAS2, ENPP2, LOC100625810, HP, PLEKHG2, MAP1B, LOC106504189, COPS7A, CCR5, F1RJS7_PIG, DGAT1, SEMA4D, GFRA4, WRN, FGF23, HPS3, AQP5, SNX19, FZD6, MIEF1, CPT1B, PLPP6, LRRC8B,
LRRC41, TOMM20L, ANAPC7, MTR, ZNF606, HCRT, CALCOCO1, VEGFD, CSPP1, PIAS4, HLF, PPP1R3G, FHL2, STAB1, PCCA, GAN, TRIM3, EHD4, ZMYM5, LAS1L, MED17, TRMT10B, BCLAF3, CDK8, QRFPR,
GGCX, RHOT1, PPP1R14C, KCNJ2, LOC100154042, PLXDC1, UBE2G2, FBXL6, MTHFD1, HOXA5, RNF6, GMCL1, TLCD3B, FLRT2, CRAMP1, CEP295, DCTD, PON2, NALF2, ZZZ3, SLC12A7, P2RY13, MESP1, RNF224, NCCRP1,
CNTNAP5, CYRIB, CHD1, NPEPL1, WDR43, NKX2-4, ACVR2A, SLC51A, CHSY1, STK10, PTH1R, ADGRG5, RFLNB, MTMR4, ENTPD8, TNFRSF12A, ZNF182, ACTA1, NDC1, SYNM, COL13A1, AMER1, CCDC47, FHDC1, TLE1,
SLC66A3, EMX2, MBTPS1, RASSF2, CYP2D6, ADSS2, WDFY3, ARHGAP36, RNPEPL1, PIH1D1, ANK1, TBC1D22A, CRYZ, WDR38, OR6V1, MTREX, GIPC2, ssc-miR-155-3p, KIF20B, LOC100157987, SUPT7L, NUP188, ZC3H12D, FCAMR, ACAD11,
EHHADH, UHRF2, UBR3, RGL1, DYNC1I2, DRAXIN, CXCL9, RABGEF1, C4orf19, PRMT1, ZSWIM6, C19orf12, GZMM, PHF19, SMARCA1, JMJD6, CD40, CYTIP, MTA3, TAGAP, MYO18B, NDFIP1, QRSL1, MEGF11, CDK7,
KIFAP3, CD40LG, USPL1, SUPV3L1, FOXB1, RNF2, OSBPL6, RPAP3, BCS1L, CDKN2C, BCL3, RPP40, PLAUR, CDK3, DAP3, IL18R1, RHNO1, GOT1, FXR2, SNX1, TSNAX, PFKFB2, ALG6, FXYD5, GAP43,
SLC28A3, TMPRSS4, GSTM3, DHCR7, TENM1, NOXA1, LHFPL4, RARG, CEP170B, ADAMTS19, KATNA1, ERBB2, CPOX, STX18, ZNF385A, TNPO2, LDLRAD3, GPT2, SLC35B3, CDCA4, KANSL3, LOC100153205, ERICH1, ZNF648, MMS19,
GAPVD1, RXYLT1, FBXL18, IL21R, EPHB3, PIN1, LOC100622590, RUNX2, LOC100522569, ZNF346, CHD7, RAC2, EIF2B2, ATG9A, DEFB1, SLX4, LIPH, WDR76, CBFA2T3, MRPL12, LOC100517900, OGFOD3, ABL2, ITGAL, RGL2,
CCDC88C, MAP3K9, FEM1C, EIF3D, COX15, ARFIP1, FGFR3, POM121C, DNAJA4, NT5E, PHLPP1, FMN2, AGO2, COMMD4, MTHFSD, RCBTB2, KCNC3, SLC25A16, MIR187, WIPI1, LHFPL7, NEK3, TMA7, ARHGAP24, TRAF3,
SCRN3, EIPR1, R3HDM1, ESCO1, GRIN3A, RAB37, ADAMTS5, GGH, KRT72, ATXN7L1, KHK, GSS, RBAK, DNAJC2, MNX1, DNAJC12, SNAP91, TWF2, STX2, SELENOM, MAP3K8, RNF144B, ANK2, ACOX2, KCNC2,
NUDT13, GRIK3, AOPEP, CEP192, LSM14A, UXT, REST, VASH1, OXNAD1, LOC100521688, SLU7, WDR4, SLC45A2, TLN1, HAS1, PEX13, KRT10, PPP2R5C, ST8SIA2, YIPF2, CC2D2A, SPSB3, C4BPA, NOVA2, ORC4,
RIPOR1, PIK3R5, AK2, VBP1, HOXD3, AP5S1, MAT2B, LOC100152873, TSC22D2, TOMM40, ARK2C, JAG2, MAFF, DENND11, TBC1D12, GGA1, CRADD, COX18, DARS2, TMEM167B, PLP1, GNPAT, LOC100157285, XKR4, GTF3C4,
OLFML3, ARHGDIB, SCAMP5, ARL1, NUBP1, CDK12, ENTREP3, S100A16, SHISA9, URM1, ELP1, MORN4, TMEM92, ADSL, BNC2, KCNA3, FGR, PTTG1, VPS13A, ITIH4, LOC110258642, HID1, SMAD7, SLC30A5, INPPL1,
CRLF3, ERN1, OBI1, LRFN3, KIF21A, ZNF326, K7GSB8_PIG, IMPA1, RAB35, PABIR2, F1RXJ8_PIG, SUCLA2, B4GALNT1, TNIP1, SLC18B1, SMC4, SALL2, ZNF451, CLDN17, MPI, SRSF5, AATF, SCRN2, ENPP1, TARBP2,
LTA, GYG1, SEPTIN2, WRAP53, SH3RF1, ADGRL4, TRIT1, NTN5, MIR27A, PCDH17, SLC24A2, KLHL13, GART, GAMT, LOC100737180, HDAC2, PITX2, BACH1, CRACR2A, FAM181B, HOXB8, ABCC5, IPO4, OSBPL3, SLC2A8,
MIR505, DENND4A, SNX25, ARL4A, AAK1, PAPPA, GPX8, FOXP4, CLASP2, WDR77, GRTP1, NID2, ORC5, RPP25L, KCTD12, C1orf112, NLN, LOC100622780, FAM120B, THBD, RPA3, TMEM259, QRFP, BOK, SHANK1,
LOC100513346, LRRC4, PCGF3, LOC106506400, CSNK1G1, SCAF11, F1SUX2_PIG, AKAP12, EFNA4, IKZF4, IER3IP1, FILIP1L, GP2, DCAF11, ZYG11B, ROR2, LOC100154323, NRDC, MUC1, PGRMC1, RAB3IP, FCSK, ADCY5, KIZ, HHLA2,
RASSF10, DBH, KIAA2013, ZNF689, POLR3F, IKBKG, GRK4, FBXO7, EEF1E1, NR1D2, A0A5G2QK97_PIG, HLX, EIF2B5, CD22, BOC, PPM1M, AGAP3, STK36, LOC110258087, ARHGAP18, TMEM229B, ARL11, HSD3B1, DOP1B, ADAT1,
CNDP1, ITGB7, NLRP12, SNRPA1, LOC100525471, TMEM62, CARS2, GADD45G, EP400, FYTTD1, KCNK17, DMAP1, ITPKC, MAZ, VANGL1, FRMD4B, ANKRD27, RGR, BLOC1S5, PPP1R35, NAPA, LAMC2, CLIC2, KLHL42, PTPN7,
PSMC6, ANXA8, RNF122, TEX44, DLD, RNFT2, TOX, CALY, CACNB2, AGAP2, LOC100524873, MAP3K14, CD2BP2, LOC100517524, CDC42BPB, FEZ2, PUM3, HOXA7, CAMKK1, TMTC3, MERTK, KLHDC4, TSFM, VIRMA, SOBP,
KIF3C, RAB11FIP4, POPDC2, PEX11A, KPNA3, SLC5A2, MYCBP2, CD226, DRG1, UMPS, LOC100738739, IRAG2, CEP131, MYBBP1A, SLC49A3, RPL27, CHGB, TFEC, NTM, APAF1, CA10, A0A287B5Q2_PIG, KITLG, CIDEA, RAB22A,
NENF, ASAP2, SERINC2, TASOR, PPFIBP2, LOC100152206, CRTC3, ACSL3, PRM2, F1S975_PIG, CHMP1A, HDAC9, GRPR, LAPTM5, NEFM, ID4, PLBD2, I3LLG5_PIG, OTOS, SMYD2, F1RYH2_PIG, KCNE5, PRR35, TNFRSF1A, DOK1,
SPP1, PPM1F, TNFRSF18, MRPS18B, PTPN23, PNLIP, PTPN3, TOR1AIP1, RASA2, DNMT3B, SEC61B, ELP2, DHTKD1, ICE1, FAM171A1, ATP6V1F, GRP, SNRPD2, SFI1, NPAT, P4HA2, RIMS1, ZMAT3, USP12, DHX29,
CTNND2, RAB18, PTPN22, ZEB1, HP1BP3, WASL, SCNN1D, ORC6, ssc-miR-139-5p, MTFR1L, SEC31B, AKT1S1, PFAS, SGMS1, SMC1A, RAB29, PIP4P2, ITFG2, CCDC90B, MED23, SLC32A1, DAPP1, PLOD1, LRRC58, CCL21,
TMEM192, GATA2, DPH5, SLC25A33, PRICKLE3, SESTD1, CGRRF1, PTPRS, PPWD1, KDM1B, SUMO3, MLST8, FRMPD2, MBOAT7, HDAC8, POLR1F, ADORA1, CAB39L, ACSL1, PNOC, SNAI2, MPC2, SEZ6L, NR1D1, NUB1,
LOC641352, PPP1R12B, DAG1, ASB3, E2F7, GDF9, DOK5, TUSC3, NKD1, C14H22orf15, DNAJC7, CLN6, SLC45A4, PLAAT3, BRICD5, PACS1, CD58, TNF, VPS54, TMCC1, PGAP3, PRRC2B, CYP21A1, COG5, ZNF582,
CTRB2, PSKH1, IL33R, UNK, STARD3, SSR4, OAT, NCKAP1L, MEGF9, BUD23, GNB5, MRPL48, SCARF2, PJA2, SCAI, GNAZ, IP6K1, TSPAN13, SHPRH, WNT10B, DMRTA2, NECTIN3, RNASEH2B, FHL3, BRPF3,
MDN1, CLCC1, MBIP, SPRED3, DDX18, EPHA2, SSRP1, SOX11, LCOR, MBD6, CDC14A, LGALS7, BAG3, TANGO2, ZWILCH, SCN7A, TTC1, CNTNAP1, SYNDIG1L, ADAMTS6, SREK1IP1, INTS2, CENPC, HAMP, PTPN9,
LCN15, RALGPS2, PALB2, FKBP5, THYN1, JMJD8, TMEM87A, KLHL35, RNF170, ATP10D, LAMB2, LRP2, LIPM, TEX264, FDXR, FXN, TMEM129, GAA, ZKSCAN8, EXD3, CDH6, LOC110255326, NRIP1, CC2D1B, ACKR4,
EIF3J, NRBF2, KIAA1549, TBC1D22B, MIR212, ANKRD13C, SMO, ALG14, SNF8, FMNL1, NCKAP5L, PPP1R14D, EVI2B, MAPKAPK2, BTBD19, WDR75, MESP2, NR2F1, PARS2, TMEM151B, EEF1AKMT3, SOWAHB, MYO1B, RNF141, ACTR3B,
CHST10, CLNS1A, SLC43A2, GFM1, CLPB, ZNF274, NEMF, DHX35, ANO9, MFN2, PPARA, ST7, UNKL, C12orf49, BUD31, INKA2, ALG12, NABP2, APBB2, NUP98, PSMA5, PRM1, AARS1, HDHD2, COASY,
IVL, ORMDL1, FDPS, PLAG1, NDUFB4, TIPE3, AUTS2, ART1, POGLUT1, VPS33A, WRAP73, CYSRT1, TTLL12, GMPS, DHRS7, VWA1, GSKIP, MAML3, SMAD2, CCDC188, GEMIN5, NIPAL3, SLC35B1, RHOF, RPS6KC1,
NFATC2, EGFL8, SSR1, CYB5D2, HBS1L, LIN37, PCF11, DEF8, USP36, FBXO40, AGTRAP, CLASRP, CPNE8, CHRNA9, CHEK1, DOCK2, CASP8, LOC100154723, F1RF63_PIG, NPFF, EIF2D, GARIN5A, CDK2, LMF1, POLL,
DUSP2, ARHGEF7, HABP4, ZXDC, ASPHD2, E4F1, PSD, C15orf39, SNX11, KYAT3, CCN2, CPED1, SLC11A1, CLC, WDR25, NDST2, ARHGEF5, PLIN1, FBXL4, FAM217B, MRPL50, RAB13, CHST4, TGFBR3, P2RX6,
CYP2W1, TYRO3, SCML1, MAP7D1, SPOP, CPLANE1, ITSN1, SAMD8, BCAS4, PRSS55, SELL, SPART, GCLM, DNAJB5, DMPK, GNB3, GALNT9, NOL8, PARP1, DIP2B, WIPI2, TMEM120B, GMNN, EFEMP1, A0A286ZW56_PIG,
TAB1, LMF2, THTPA, LIPT2, LAMC3, FAABTP, NCAPG2, ACBD3, SLC35F3, CDC25B, MAIP1, NPRL3, SHC1, A0A5G2R0J5_PIG, BCL11B, MXD4, ONECUT2, CNIH3, AKIRIN2, LOC110258131, SLITRK6, SERPINA5, LOC100525053, LYSMD4, SACK1A,
PCID2, LRRC57, KHNYN, PIK3IP1, TGS1, SELENON, RILPL1, ITGA9, SLC25A36, TP53, ADAM8, HOXB9, FIGN, SERPINB8, PRDX3, SELENOT, TMEM185A, PTPRB, PSMA3, TUBB1, PAQR6, PDGFD, NPAS2, MCM3AP, N4BP3,
PCDH19, GEM, ESS2, CTPS1, CREB5, MGME1, EPG5, ZNF787, PTCRA, INIP, WNT5B, TNXB, UBR1, PRKG1, BASP1, ALDH6A1, GLRX3, TNIP3, LOC100516631, CENPE, LOC100522263, MON1B, PDZD11, NDUFB5, ARHGEF40,
BCORL1, SNRPG, ANO10, PSMD9, LONRF3, PDSS2, ADGRL3, RECQL5, GRIFIN, LOC100620339, MAD2L1BP, GGPS1, SLC38A12, C20orf194, CCDC14, TPRA1, SLC2A4, EFL1, ZNF674, PRSS22, SYNGR3, INTS6, KIAA2012, PKIA, RENBP,
TMEM67, PODXL, SPATA13, RIT1, PKP2, RBM14, PACSIN2, MAMDC4, LIN54, OXCT1, CSRNP1, CCBE1, VPS8, NFYC, INPP5B, RDH14, MOB4, PLPP7, TMEM131L, USB1, TMEM65, FLT1, NCS1, TCFL5, SPC25,
CHODL, MMD, CGNL1, SYNE3, HOXB5, TGFBRAP1, ISOC2, SLC38A10, CDK5RAP3, CTH, MMAB, PLXNA4, MAPK4, ZBTB39, GIMAP6, CIAPIN1, PTGER3, RILPL2, GNL3L, CYRIA, ORMDL3, RBM4B, MIA3, TG, K7GRN6_PIG,
RMC1, PRIM2, PPM1L, FGD2, RNF7, UNG, DEF6, SNX33, ERO1B, GIT1, TSEN34, NFRKB, IQCE, NEK7, KCNK15, KLF1, NDUFAF3, LACTB2, ssc-miR-769-3p, WRNIP1, NUDT21, DARS1, MYO9A, ZNF697, LEO1,
UBA7, TIMCC, GRAMD2A, LIMD2, GPSM3, MAB21L2, CCAR2, UBXN2A, ZNF280B, IGF2BP1, LOC100524508, GTSF1, ASPH, LUC7L3, CTTNBP2, TAF8, SLC25A17, RNF217, MRPL19, GPAM, OPA1, LHX2, SP6, EXO1, NME4,
NUF2, XYLT2, LOC100622424, JMY, GDAP2, ADAMTS20, BROX, GPATCH4, UFSP2, TRIM41, NUP107, SAA2, TSTD2, DSPP, POLR1B, ERLEC1, CCDC61, TRPM7, SUPT5H, ZNF287, C4H8orf33, CLK3, K7GKB8_PIG, HEATR5A, TESK2,
DYNC2H1, MELK, ADAMTS10, ADAMTS15, SVEP1, LRIG3, CCNC, F1RI37_PIG, RPS27A, C15H2orf69, BCAP31, GTPBP2, NIPAL4, ARHGEF25, AK1, RUNX1, ABCB1, CTSV, CTNNA2, CPT2, KDM4C, VAMP1, FHIP1B, SSPN, ZC3H15,
PSEN2, CPSF2, CUL2, SLC8B1, EDA, C1orf115, MGAT4C, DISP3, CARHSP1, INPP4B, I3LKY7_PIG, PHF23, SLC25A35, CACNG4, AEN, LOC100513362, PILRA, TRMT2A, STRADA, MLH1, GAREM2, LOC110262260, CYP2J34, ING2, ERFE,
MIGA1, RPS6KA5, MMP12, SCAF8, LOC100153598, LIFR, EED, AMPD3, TRPC1, NRF1, USP54, SHROOM3, VPS4A, CRACDL, SLC35D1, MAN2A2, NAGPA, LMBR1L, HENMT1, LHFPL1, FASTKD3, METTL6, SLC5A9, IL17RD, PDLIM3,
PANK1, EREG, FCN1, IL10RA, TPST2, NUDC, UBASH3B, BTBD9, JPH4, CCL20, GLCE, CDK20, TRNT1, ARID1B, PHLPP2, MRPS34, VMA12, SLC75A1, NKX2-3, GPR55, LY75, SLC35F2, PTGR1, ESRRB, TERF2,
GRAP2, ZNG1, INHBA, CLCF1, ELMO3, ZNF106, LOC100514282, TM2D3, RRM2B, TATDN1, VDAC1, PRPH, RAB4A, SPAG1, DYNC2I1, SLC25A38, MTMR7, NEURL3, ARMC7, CDX2, GUCD1, SCUBE3, AEBP1, VCPIP1, ALOX5,
ATP2B4, LSM6, TCERG1, ARHGAP25, GCG, CNTFR, ALDH4A1, PITX3, PDIA2, RTN4RL1, OTUD7B, SP9, PROM1, ZBTB7B, ATIC, POLB, FAM53C, EEF2K, TUSC1, TFAM, YDJC, CACNG8, MIR320, C12orf29, RECQL,
LYPD1, COMMD2, HELLS, GNPTAB, SRCIN1, RAB11FIP1, PTPN21, NMNAT1, SSBP1, KIF17, NNT, FBLIM1, CD274, CSTA, UTP23, SEC13, KCNK6, SGCE, SPATA3, EFCAB7, EFNA5, TAF15, GFAP, ZNF7, LRCH2,
POT1, NR5A1, HR, RNF114, BLVRA, CDC34, LGALS1, NHSL3, UBXN8, TTC22, MIR105-1, GGT1, LLPH, SLC35F6, DMTF1, SMC6, TMEM184A, MC3R, WNT2B, DNAJC14, MCM8, RHBDD1, GTF3C1, NXT1, SOX13,
MSANTD2, LOC102167001, PENK, ADRA2A, A0A5G2QG23_PIG, SORCS3, RAB3GAP1, INSYN2A, RARS1, SCN4A, STRIP1, STX6, GABPB2, GAS2L3, CRB2, LRRC40, TAB3, NGFR, LNPEP, SNAP29, VASH2, PISD, CLK1, SPRY4, MRPL10,
HSD17B1, LOC100154979, FXYD3, RPRML, TRNAU1AP, CNKSR3, SGCD, RIPK1, TMEM204, NMRAL1, RNF139, NCLN, JARID2, CCDC125, DOCK11, FAXDC2, TANC2, HMGXB4, ADD2, AREG, LEMD2, IZUMO2, LPCAT1, TP53I13, FMO1,
PRPF6, ABCA12, CCN1, TTC39B, CDC25A, PDZRN4, P3H3, TMEM222, NPR1, TTLL3, SLCO5A1, RAB26, RINT1, NDUFS7, GTF3A, ARMCX2, ABCA1, PEBP4, PTBP2, CABLES1, BCL6, DUSP13B, WDR31, CLEC3B, GTF3C5,
PPP1R9B, NXN, L1CAM, SPNS2, FLNC, CGREF1, CRYZL1, SLC45A1, MIR7-2, EMC9, MIR124A-2, SEPTIN9, SHB, RAB19, ACIN1, MCM4, STARD10, CDAN1, TRAPPC14, NHS, STON2, ITIH2, SLC29A4, UBXN2B, HGF,
ALKBH8, SOX21, TAF10, NPM3, VAPA, NEURL1, ZNF436, TRAF2, MR1, HNF1A, SPPL3, LRRK1, LZIC, SEMA3C, DDX47, TRIM62, WDR24, PRDM4, CAPZA2, CALHM2, FOXO4, SLC30A8, TMTC4, SIX2, SLC16A10,
JCAD, PGS1, ARHGAP30, SLC7A1, DUS1L, PNPO, TRERF1, MYO1G, MNDA, SLC27A3, PLK3, TFDP1, STOML2, DEPDC5, EVI5, CARM1, FTH1, MAD2L2, LTBR, GTF2IRD1, NDUFAF1, LSM3, ID1, ARHGAP31, NLRC3,
OCRL, ANAPC11, C1orf53, RPIA, VKORC1L1, C2CD3, LOC100627167, ADORA2A, DHX30, SLC27A4, BRD10, SLC25A53, PIGQ, NSL1, SKA3, PRPSAP2, APCDD1L, CCL24, SMG5, SYNE1, KIF18B, EIF3M, NMNAT2, CD200R1, SLC25A40,
BLTP1, FSD1L, PCGF2, EFR3B, LDAH, ZFP1, SYTL5, PPIH, PTGS1, WNT4, KIF22, PATZ1, SEMA3D, CHST3, ARMC1, GCC1, SPACA4, C1QTNF7, ADCY6, COPS9, IL34, CTDP1, LYAR, PFDN5, HCST,
PHF2, LOC100524388, NDUFA1, BET1, TREM1, SNX18, COX7A1, STK16, TUBGCP2, DONSON, ADTRP, TMEM106B, NDUFA5, SNX29, SH3GL2, MRPL28, OGFOD1, THRB, SPG11, RAPGEF5, SHISAL1, MSL2, SBNO2, OPRK1, GTF2A1,
GMPR, SLC6A6, MPPED2, ISG20L2, CYB5A, VTI1B, DPM2, ABHD3, PRSS16, CPXM2, RAB36, GPD1, A0A5G2R6Z1_PIG, MRPL35, PNCK, AP5Z1, MRPL52, ZNF268, LCAT, FGFR1, PIP4K2B, BPIFA1, UBE2L6, IPO9, RABGAP1L,
MED25, DNAJC16, GUSB, DACT2, ZNF398, VLDLR, CLEC14A, LOC100739490, RDH5, SLIT2, TSPAN33, TFEB, INPP5K, GMFG, ABCB10, NAPG, NAA30, TNFRSF4, KDR, STAMBP, RGS1, LOC100525346, PAK1IP1, COG1, F10,
UBE3B, PTPRE, MCUR1, REM1, CCDC69, PRPF31, GAS7, ABL1, ZBTB1, QPRT, HMGN3, CFAP20, TRABD, NUDT5, LRRFIP1, A0A287BI91_PIG, LOC100512210, SYBU, KTI12, COQ10B, ADCK1, ZNF609, AMIGO3, EML2, SMUG1,
LTBP1, ARIH2, MGAT2, KLHDC8A, EXOSC2, EBNA1BP2, TTR, WDR37, SPCS3, SLC16A13, CAMSAP1, RBM19, TMED3, ELF2, CRBN, CAMKK2, PTGES, MTM1, RPL21, NUP54, ZMIZ1, GSTA4, FAM177A1, LCK, RPL3,
ZNF48, ATP8B2, HIVEP1, RIC8B, VIP, TRPC4, BZW2, PDE1A, PCM1, IGSF8, ELAC1, HEYL, RAB23, SYT1, ZNF777, LHX9, KAT2A, ZNF79, PLA1A, STARD13, EMC3, ADAT2, LAMTOR4, CRISPLD2, SDCBP2,
CEP350, AGO4, SLFNL1, ETV3, KLC4, BSPRY, LIN7B, RBM48, RTN4R, MRC2, CCDC24, ABCA3, DNAH9, POLR1D, HSF2, LANCL1, DIO2, SUPT6H, NANOG, DENND10, WDR87, EDDM3B, U2AF1L4, BLTP3A, ARFGEF1,
LOC100517649, METTL25, ARHGEF11, MORC3, CCDC149, ADAMTSL4, NKG7, HNF1B, CXCL13, AVEN, XRRA1, ADARB1, RNF144A, IL15RA, ROBO2, NDUFB1, RASGRP1, P2RY12, KCND2, NCBP3, PANX1, ADK, MRPL36, RAI2, F1S7L1_PIG,
COMMD3, C11orf54, TMEM255B, PKDCC, TRAPPC13, RPS23, MICAL1, PEG3, EIF4E2, HRH4, DHRS1, ssc-miR-2366, IKZF5, TKTL2, ZNRF3, TRIM24, PECR, CMTR2, PHF8, NUDT19, ACTL6A, PPP1R3C, APOE, PHF12, PLA2G2F,
LIAS, FAM13C, RTCA, IFT122, ZDHHC18, WSCD1, DLL1, ITGA2B, DAB1, DMXL1, PLEKHG6, TLCD3A, EXOC6B, EPHA4, FCHSD2, DAGLA, IL17B, THG1L, FRRS1, SLC7A8, CNP, AACS, RAP1GAP, POLDIP2, TNS4,
ALG8, TMEM175, CISH, MARCHF6, METTL9, IL22RA1, TXNDC17, ZNF23, PINX1, YPEL1, MRPS31, NEMP2, ATOSB, SGK2, RGP1, C18orf25, FIS1, ZDHHC23, GAS6, CMTM7, LOC100518301, OLFM1, SLC36A4, HMG20A, QPCTL,
MYH1, E2F3, SERPINA3-2, FNTB, OTULIN, NUDT17, NR1H2, NECTIN1, BOD1L1, FAM178B, PPFIBP1, CEP20, RPRD1A, TUBGCP6, MIR182, RCC1L, LOC100523624, DISP2, PKP1, SS18L2, ERI3, TMEM203, SPRY3, SCIMP, DNAAF8,
TTC31, ALKBH4, PDS5B, MIR214, CLMP, NGDN, PHKB, VPS37D, HYI, GPRASP3, LDLRAD1, PIKFYVE, TCHP, DCAF12, CYP27A1, ARMCX3, COPZ2, PCDH1, RIC3, LEMD3, PHB2, SLC6A17, NRG3, DCPS, IHH,
NIPSNAP1, AAGAB, MRPS18A, IKBIP, CIART, NAMPT, KAT8, ABHD5, CCDC93, NPL, PRKN, FBXO42, FOXD4, SLC26A5, AIMP2, SOCS6, EGLN2, ELL, KLF8, C5H22orf23, ZFP30, TSPAN2, USP21, PPP1R7, WDR3,
WDR11, TMEM154, NUDT1, PAAF1, TMEM139, CD72, ABHD11, CYP4V2, TTPAL, FAM199X, KISS1, UNC119, MTRR, RAB3GAP2, KRT25, CADM1, MSH2, TAOK2, TRIM14, PUF60, IL17RC, NBL1, ADAMTS9, ADCY1, ANAPC5,
LOC100524737, AP3S2, CD36, UBTD2, MIER1, UPF2, RPTOR, DCLRE1B, ANKS6, C1QL3, FHIP2B, KLHL5, ARMC9, VAMP2, MACO1, FUOM, TCEA1, RINL, CINP, MAN1C1, TTC9B, ZC3H3, BCKDHB, NUDCD3, HSPA13,
UBFD1, MRPL24, PGAM5, WWOX, ARHGEF38, COQ8A, NEIL1, RABAC1, CDPF1, MBD1, LOC100624152, ACP6, FGF21, PCGF1, AXIN2, INF2, STRA8, SLC25A32, ZW10, THAP7, DDHD1, MAP3K13, SLC30A3, CCDC12, HOXA4,
VPS13B, USP35, TP23, ZSCAN26, TTL, CNPY3, GPR176, HMBS, PCK2, MRPS24, XRCC5, NUP93, ENG, CD3G, CADM3, TRIM21, SFXN5, SUDS3, ARHGAP4, HAPLN3, GRIA1, F1RWE6_PIG, NXPE3, RPL38, DCAF17,
FAS, BLTP3B, USP10, SLC35B4, ZNF362, MSX1, MATN2, FCRLA, LOC100515837, NKX2-1, ENGASE, TGFB1, MRPS35, CD38, PDGFC, SLC41A2, PHYHD1, AGAP1, RHOBTB1, ADGB, RAPGEFL1, CELSR3, PKN3, BUD13, DHFR,
SF3B4, GALNT5, AK4, RFWD3, SNRPF, GLA, GPR19, SMYD5, SMARCC1, TARS1, EIF2B3, ZNF862, PSME4, PPP3R1, PCSK2, CLDN11, CIC, TMEM263, MIR23B, TYSND1, WDR26, DQX1, FKBP15, UACA, LOC100524431,
ASXL1, SCMH1, NRIP3, RELN, RNF182, BCDIN3D, ENHO, SYNDIG1, CDCA7, HMGB2, OSTF1, NUS1, GNL1, MSMB, CFAP65, BDH2, PNO1, ADAM22, CAPRIN1, BCL2L15, RPA1, PGLYRP1, SCFD1, NT5M, ZSCAN29,
VAC14, DZANK1, IL1R1, FBLN5, POLE, MTMR9, KIF15, PITPNM2, SRP54, FOXL1, CTNNBL1, MICALL2, ALAS1, A0A287ANG8_PIG, PWWP3A, CYP11A1, INTS1, SUFU, LMO3, CLSPN, GRAMD1A, EEIG2, CP, MAPKBP1, RNF19A,
ATP5ME, UNC50, GPER1, PLA2R1, PDE4B, NUP133, ASF1B, DHX57, ATP5MG, GTF2E2, ZFYVE9, RHEB, UBE2T, TPT1, UBQLN4, CA11, SUGT1, KIAA0930, METTL2A, BAIAP2, INVS, TTC38, VCF1, WWTR1, CCN3,
IFNA1, SLCO1A2, FRMD8, WDR62, PKIB, PTPRH, HTT, CACNA1I, HCFC2, TNRC6B, GGACT, CD302, UTP3, HOXD9, ERI2, TSR2, LOC110259006, SLC35A1, MAP3K12, CLEC11A, CRELD2, ECHDC3, SLC60A2, INTS14, TINAGL1,
STK26, F1S6W1_PIG, SOX17, NDUFA8, OSGIN2, MYO5B, FAIM2, COL17A1, HSPBP1, RANBP3, LOC100517771, HEATR5B, NCF2, ABCB6, CNPY2, MFSD11, OSMR, MAK16, ALPK1, FUNDC1, NOL3, ALDH5A1, BRPF1, ACAT2, NECTIN2,
RETREG1, PPP5C, RNF115, PLEKHO1, JPH2, CD1D, SIRT5, RNASE1, SOAT1, RPP30, UTP20, PDYN, CAMSAP2, APLF, ANAPC4, LOC100519177, DNAJC21, LOC100154179, IRF6, LIPG, AP4S1, PPP1R13L, CD8B, LOC100158011, ADRA1B,
LOC100523670, ANAPC2, RPS27L, METTL4, LOC100519473, TAF1A, PHF1, LOC100156611, HCFC1R1, RWDD1, AAR2, KRT32, DOLPP1, MMP23, LSAMP, IL15, BCL6B, RBPJ, SARNP, FBXO48, TMEM132B, CTIF, RALA, RTL1, SMPD1,
TMEM41A, FABP5, VMA21, LOC110255232, ATPAF2, LAMA3, GAREM1, FAM117B, SAMSN1, SALL1, KDF1, MARCKS, PDP1, ZNF462, SLC25A27, DCUN1D4, SH3BP5L, KCNJ3, TMX3, MNAT1, ANGPTL7, KIF11, NFIL3, GPAA1, KASH5,
TMEM101, ABAT, A0A287AW63_PIG, LOC100516511, RPS6KB1, NME6, STRN4, SLC35E2, TRUB1, THOC1, MED8, ZNF618, SCCPDH, LOC100620277, CREBZF, GPR68, LOC100515643, AP1AR, ISLR, SLC25A28, UBTF, SUV39H1, MPDZ, WNT7A, NTRK3,
CWF19L1, HSF1, SPECC1L, CLEC2B, CBR4, HPSE2, ME3, NTF4, CALCRL, MRPS15, BICRA, ETFB, SACK1G, ZBTB8A, STK32C, TGFB2, JAML, NKX3-1, TBPL1, INPP5F, WLS, CDC7, PCYOX1L, SLCO2B1, MRRF,
TINF2, PERM1, LRRTM3, C8G, C12H17orf75, KIF2C, DLL4, GANC, CLIP1, MRTFA, LTN1, RTF2, EHBP1, GYPC, OSBPL1A, APPBP2, LRRN4, NLK, SLC35B2, PARP11, NDEL1, TRAT1, MRM3, STX3, VPS41,
TMEM209, ZNF572, ABCA5, MIR133B, CRYAB, ZNF75D, KDELR1, CHD6, LYPLA2, TIPRL, TOMM20, SNX30, GPR132, SLA2, VPS53, SLC19A2, TTK, PRPF39, LOC100737988, ARID5A, UIMC1, PLEKHG3, RAD17, REPS2, KCNE3,
LOC100512181, MYBL1, ITPRIP, PDAP1, WASHC4, RLF, RASSF4, KLF9, ARF3, TRMT9B, FOLR2, TELO2, DLEU7, DPP10, MIR99B, COG2, KIF4A, DPF3, NFXL1, UBE2D4, ABCG1, HMGB3, MOV10, TRIM23, C2orf72,
DTWD1, SIKE1, UBE2C, MIR23A, FOXI2, INPP5J, ATXN7, MYL1, GLTPD2, DCAF10, PAQR4, KSR1, SLC1A7, GRIN2C, MESD, FAM114A1, HIP1R, UROD, GPR160, TAF12, TSPAN12, CENPF, CCRL2, HACL1, HIRIP3,
SGK3, TTC7A, MCRS1, LRP12, EXD2, NDUFA3, AP5M1, GALK1, TFF2, BMP1, LOC100521140, ORAI1, SIK1, GPATCH2L, TTC28, KANSL2, ACAT1, NSFL1C, DDX20, SMCP, PRKDC, EPN3, RALGDS, TAX1BP3, EIF1B,
DUSP3, RGMA, NCOA7, FAM168A, NACC1, ASL, DCTN3, MRPL18, VILL, DLC1, EMCN, LOC102158693, STUB1, PIGP, FAM120C, KDM5B, ITIH5, ITK, DCLRE1A, MIR504, XRN2, ARID4B, CAPG, EEF2KMT, PLGRKT,
GSTK1, FUT2, PLCG2, GATC, ARHGAP6, N4BP2, GPN1, TFE3, NKAPD1, ARHGAP45, MIR338, ADAMTS8, TRMT10A, CARF, ZBTB2, MED12L, MRPL13, P2RY1, ARHGEF15, CORO2B, NFKBIE, CALHM6, LOC100124654, ASB7, PSMG4,
C8orf82, LOC100512549, LARS2, CLDN23, GABRB2, SULF1, DTX3, LOC102166678, NCF1, TMEM43, OVOL1, PSMD12, TRDN, FRG1, IMP4, PHKA2, SEPTIN11, ACKR5, TIAM1, SST, NCOA5, PTRH2, CASP9, DOP1A, MIPEP,
RFC4, DCX, MCFD2, ETFDH, PTPRD, TRAPPC2B, ARHGAP12, CTF1, SPRYD7, SEC22C, RASSF1, SIGLEC5, GPHN, LOXL2, CD276, UFD1, RB1, POU3F4, NFATC2IP, TFCP2L1, SHE, RHBDD3, FBXO32, ZCCHC7, CPSF4,
RRP1B, LOC100624131, ACVR1, HELB, PRR5, RBM42, PDE1C, ALCAM, TRIM26, HDAC4, INTS10, RFC3, MSL1, ZNF428, GCNT1, SRSF12, FAM171B, AARS2, TCAF1, REV1, LPAR4, SLC29A3, KATNIP, DRD2, LOC100517129,
TRDMT1, CREM, DNAJB14, GRHL2, MMP16, SMOC1, AKAP10, CXorf38, TAMM41, PFDN2, AFG2A, EXOSC6, PRRT1, CCDC66, TRIM39, ABCC1, ZNF329, NFASC, SECISBP2, SMAD9, DCT, TMEFF2, PCDH9, ESRRG, ZGPAT,
PRF1, KCNJ8, RCAN3, HAUS7, MMP14, TIMM8B, PITRM1, IFT43, KMT5A, HCN3, IPO8, CDK11, NRROS, DFFA, PPP6R1, DOLK, FANK1, MTX1, POFUT2, MICU1, NOTCH4, FICD, HSDL1, SMPD3, OIP5,
DNAJB3, ECD, PPP1R26, CA13, SEMA4A, CRTAC1, CKS2, TMEM243, ARGLU1, ATP6V0D1, FPGS, LOC100156664, SARM1, TMEM44, NAA38, TXNL1, RPS19, CCNYL1, PGM1, I3LA07_PIG, RBM12B, LOC102165849, NUP35, CENPA, NDUFS6,
ZNF792, DPF2, ZNF318, SLC33A1, TRAPPC2L, SH3PXD2A, SKOR2, F1RIK6_PIG, FKBP1B, CHORDC1, SERPINB5, HEY2, CHD4, BCL10, ABCG5, AMDHD2, ORC3, CUL5, TAPBPL, STK3, SPRYD3, ICA1, LOC100510975, PTPRU, PBX1,
OR4K2, TLR9, ANK3, MAU2, MRPL38, BICDL1, PIP5KL1, ZNF174, GORASP1, AGK, SENP3, CDKAL1, PLCH1, ANKS4B, FYB1, DCAF13, TERF1, MCAM, SPNS3, PIR, WNT9B, GTPBP4, PARVG, RUSC1, XPNPEP3,
ARHGEF1, ALOX5AP, AGMAT, TMEM255A, TMEM160, TRIM33, ABHD10, BECN1, PPID, A0A5G2QZ01_PIG, ADAP1, NAPB, CCL2, IGSF9, CDC20, ALDOC, SIM1, SEPHS1, UBA6, BLMH, HNRNPLL, TRAP1, LIMK2, ANTKMT, RNF157,
TBX15, DIPK2B, PXDN, NDUFAF7, BNIP2, ETFRF1, HOXA3, PUS7, LACC1, HPS5, SFMBT2, SLC18A2, GSG1L, HAVCR2, GPD1L, SKAP2, DLK2, AGTPBP1, PSMD3, ATP10A, EDAR, PDIK1L, MPG, MINDY3, CISD3,
WDR6, PARP8, ELAPOR1, CENPW, C1QTNF2, CCDC102A, PRRC1, TMUB2, HDDC3, NCAPG, CCDC127, C14H12orf43, NIP7, PRKAB1, ODF2L, KCND3, PARD3B, ADAMTS4, RIPOR2, EIF2B1, CACNB3, ST3GAL5, TMEM260, DEPP1, CHM,
F1SCQ0_PIG, SETD5, MRPS7, SNRPC, STYX, COX7C, MRPS5, C6orf62, USP8, MIR192, HSPG2, FBXO22, EVI5L, ADRB1, INTS8, RUVBL2, CABCOCO1, SLC71A1, NIF3L1, ASPNAT, PDE12, NMD3, ZNF740, IQSEC1, ZFPM2,
C9orf152, SPOCK3, ICE2, CCDC82, ZMIZ2, ANGEL2, CLEC19A, SLC22A15, SHISA2, APPL2, OMA1, NICOL1, FAM20C, PMS2, POLR3GL, MPPE1, MAGOHB, CDCA7L, ZNF827, RCCD1, MTFR1, INPP1, ADGRA2, ACE2, BANK1,
ZSWIM9, DALRD3, SMIM15, RBM5, P2RY10, NR2C1, BSDC1, CASC3, BCAT1, SLC39A1, COL12A1, DDX24, PTPN14, DNM1, MDK, TRAPPC12, ABCD1, GLI1, NOP2, PCSK9, BMP2K, FKBP4, RNF167, ZNF70, INTS13,
SYMPK, IRF5, CLDN18, EFNA1, WDR70, GADD45B, DNAAF2, NEURL1B, ssc-miR-296-5p, MIR30D, TRMT112, ATP2C2, IRGQ, ARHGAP39, NOP10, HUS1, LOC100620521, ALDH3A2, F8, HAND1, MRPS30, IFFO1, LMNB2, UTP4, AS3MT,
SMG6, OLIG1, GGA2, NKIRAS2, TMEM239, NDUFS5, MED7, SEC61A2, PROX1, GDF11, ZBP1, ARL2, MFAP2, SPATA2L, PLEKHA2, IZUMO1R, JAK2, CYP2U1, LZTFL1, FAM117A, MCEE, GPC6, MIB2, PBX3, MOSPD1

Term: cecum
The first part of the large intestine, forming a dilated pouch into which open the ileum, colon, and appendix vermiformis.
Identifier: BTO:0000166
Parent terms: part of large intestine; part of ileocecum
